muscle alpha-actinin binding
Rattus norvegicus, Gene Ontology annotations

Binding to muscle isoforms of actinin. Muscle alpha-actinin isoforms are found in skeletal and cardiac muscle and are localized to the Z-disc.

Identifier: GO:0051371
Parent terms: is a alpha-actinin binding
Aspect: molecular function
Evidence codes: IBA biological aspect of ancestor; IEA electronic annotation; IPI physical interaction; ISO sequence orthology; ISS sequence or structural similarity

Genes annotated directly (7):
- Ldb3 (LIM domain binding 3): enables, ISO
- Mypn (myopalladin): enables, IEA; ISO
- Nrap (nebulin-related anchoring protein): enables, IEA; ISO
- Pdlim2 (PDZ and LIM domain 2): enables, IPI with Actn2 PMID:15505042; IBA
- Pkd2l1 (polycystin 2 like 1, transient receptor potential cation channel): enables, IBA; IEA; ISO
- Synpo2 (synaptopodin 2): enables, ISS; ISO
- Ttn (titin): enables, ISO

Genes annotated directly: enables, IBA (6):
- Pdlim1 (PDZ and LIM domain 1)
- Pdlim3 (PDZ and LIM domain 3)
- Pdlim4 (PDZ and LIM domain 4)
- Pdlim5 (PDZ and LIM domain 5)
- Pdlim7 (PDZ and LIM domain 7)
- Prickle4 (prickle planar cell polarity protein 4)
